Charadrius vociferus: curated Gene Ontology annotations
Source: UniProt-GOA
Evidence codes: ISS sequence or structural similarity

DNA binding, bending (molecular function, GO:0008301)
- N301_16576 (HMG box domain-containing protein): enables, ISS
- N301_14449 (High mobility group protein B3): enables, ISS

DNA-binding transcription factor binding (molecular function, GO:0140297)
- N301_00572 (c-SKI SMAD4-binding domain-containing protein): enables, ISS
- N301_10087 (Eukaryotic translation initiation factor 4E): enables, ISS

G protein-coupled receptor activity (molecular function, GO:0004930)
- N301_12089 (G-protein coupled receptors family 1 profile domain-containing protein): enables, ISS

RNA polymerase II cis-regulatory region sequence-specific DNA binding (molecular function, GO:0000978)
- N301_08005 (Nuclear respiratory factor 1 NLS/DNA-binding dimerisation domain-containing protein): enables, ISS

all-trans-retinyl-ester hydrolase, 11-cis retinol forming activity (molecular function, GO:0052885)
- N301_10324 (Retinoid isomerohydrolase): enables, ISS

alpha-actinin binding (molecular function, GO:0051393)
- N301_08607 (Alpha-actinin-1): enables, ISS

aryl hydrocarbon receptor binding (molecular function, GO:0017162)
- N301_06023 (Aryl hydrocarbon receptor nuclear translocator): enables, ISS

bubble DNA binding (molecular function, GO:0000405)
- N301_16576: enables, ISS

calcium ion binding (molecular function, GO:0005509)
- N301_15058 (Troponin C, slow skeletal and cardiac muscles): enables, ISS

carbon monoxide binding (molecular function, GO:0070025)
- N301_05898 (superoxide dismutase): enables, ISS

cardiolipin binding (molecular function, GO:1901612)
- N301_10324: enables, ISS

choline O-acetyltransferase activity (molecular function, GO:0004102)
- N301_10399 (Choline O-acetyltransferase): enables, ISS

core promoter sequence-specific DNA binding (molecular function, GO:0001046)
- N301_06023: enables, ISS
- N301_04538 (Aryl hydrocarbon receptor repressor): enables, ISS

enzyme binding (molecular function, GO:0019899)
- N301_10087: enables, ISS

eukaryotic initiation factor 4G binding (molecular function, GO:0031370)
- N301_10087: enables, ISS

four-way junction DNA binding (molecular function, GO:0000400)
- N301_16576: enables, ISS
- N301_14449: enables, ISS

nuclear estrogen receptor activity (molecular function, GO:0030284)
- N301_11731 (Estrogen receptor): enables, ISS

oxygen binding (molecular function, GO:0019825)
- N301_05898: enables, ISS

peptide hormone binding (molecular function, GO:0017046)
- N301_12089: enables, ISS

phosphatidylcholine binding (molecular function, GO:0031210)
- N301_10324: enables, ISS

phosphatidylserine binding (molecular function, GO:0001786)
- N301_10324: enables, ISS

protein domain specific binding (molecular function, GO:0019904)
- N301_00572: enables, ISS

protein heterodimerization activity (molecular function, GO:0046982)
- N301_06023: enables, ISS
- N301_04538: enables, ISS

protein homodimerization activity (molecular function, GO:0042803)
- N301_08607: enables, ISS
- N301_08005: enables, ISS
- N301_00572: enables, ISS

sequence-specific DNA binding (molecular function, GO:0043565)
- N301_00572: enables, ISS

supercoiled DNA binding (molecular function, GO:0097100)
- N301_16576: enables, ISS

transcription corepressor activity (molecular function, GO:0003714)
- N301_15643 (Histone deacetylase 3): enables, ISS

transmembrane signaling receptor activity (molecular function, GO:0004888)
- N301_12089: enables, ISS

tyrosine 3-monooxygenase activity (molecular function, GO:0004511)
- N301_03985 (Tyrosine 3-monooxygenase): enables, ISS

vinculin binding (molecular function, GO:0017166)
- N301_08607: enables, ISS
- N301_16430 (Paxillin): enables, ISS

voltage-gated monoatomic ion channel activity (molecular function, GO:0005244)
- N301_05636 (Tyrosine-protein kinase receptor): enables, ISS

DNA geometric change (biological process, GO:0032392)
- N301_16576: involved in, ISS
- N301_14449: involved in, ISS

absorption of visible light (biological process, GO:0016038)
- N301_06644 (Rhodopsin): involved in, ISS

calcium-mediated signaling (biological process, GO:0019722)
- N301_12089: involved in, ISS

courtship behavior (biological process, GO:0007619)
- N301_03985: involved in, ISS

epithelial to mesenchymal transition involved in endocardial cushion formation (biological process, GO:0003198)
- N301_10124 (Ribosome receptor lysine/proline rich domain-containing protein): involved in, ISS

grooming behavior (biological process, GO:0007625)
- N301_03985: involved in, ISS

light absorption (biological process, GO:0016037)
- N301_06644: involved in, ISS

mesenchyme migration (biological process, GO:0090131)
- N301_15211 (Actin, alpha skeletal muscle): involved in, ISS
- N301_10649 (Actin, aortic smooth muscle): involved in, ISS

muscle cell proliferation (biological process, GO:0033002)
- N301_02395 (Growth/differentiation factor 8): involved in, ISS

negative regulation of DNA-templated transcription (biological process, GO:0045892)
- N301_00572: involved in, ISS
- N301_04538: involved in, ISS

negative regulation of appetite (biological process, GO:0032099)
- N301_03129 (Glucagon / GIP / secretin / VIP family domain-containing protein): involved in, ISS

negative regulation of gene expression (biological process, GO:0010629)
- N301_07892 (Hepatocyte growth factor): involved in, ISS (occurs in skeletal muscle satellite cell); involved in, ISS

negative regulation of satellite cell differentiation (biological process, GO:1902725)
- N301_07892: involved in, ISS

positive regulation of gene expression (biological process, GO:0010628)
- N301_15211: involved in, ISS (has input UniProtKB:E1C3A6)
- N301_10649: involved in, ISS (has input UniProtKB:E1C3A6)
- N301_07892: involved in, ISS (occurs in skeletal muscle satellite cell); involved in, ISS
- N301_11731: involved in, ISS

positive regulation of protein phosphorylation (biological process, GO:0001934)
- N301_07892: involved in, ISS (occurs in skeletal muscle satellite cell)

positive regulation of skeletal muscle satellite cell proliferation (biological process, GO:1902724)
- N301_07892: involved in, ISS

protein sumoylation (biological process, GO:0016925)
- N301_02470 (Small ubiquitin-related modifier): involved in, ISS

regulation of dendrite extension (biological process, GO:1903859)
- N301_05636: involved in, ISS

response to antibiotic (biological process, GO:0046677)
- N301_05453 (Histidine kinase/HSP90-like ATPase domain-containing protein): involved in, ISS

response to cold (biological process, GO:0009409)
- N301_07615 (Heat shock 70 kDa protein): involved in, ISS
- N301_02433 (60 kDa heat shock protein, mitochondrial): involved in, ISS
- N301_05453: involved in, ISS

response to growth hormone (biological process, GO:0060416)
- N301_03985: involved in, ISS (occurs in brain)
- N301_10399: involved in, ISS (occurs in cholinergic neuron; occurs in spinal cord)

response to heat (biological process, GO:0009408)
- N301_07615: involved in, ISS
- N301_05453: involved in, ISS
- N301_09227 (Glucocorticoid receptor): involved in, ISS

response to light stimulus (biological process, GO:0009416)
- N301_05355 (Guanine nucleotide-binding protein G(T) subunit alpha-1): involved in, ISS (part of pinealocyte; part of pineal body)

response to xenobiotic stimulus (biological process, GO:0009410)
- N301_06023: involved in, ISS

sarcomere organization (biological process, GO:0045214)
- N301_08607: involved in, ISS (occurs in skeletal muscle myoblast)

skeletal muscle fiber development (biological process, GO:0048741)
- N301_08607: involved in, ISS (occurs in skeletal muscle myoblast)

social behavior (biological process, GO:0035176)
- N301_03985: involved in, ISS

vocalization behavior (biological process, GO:0071625)
- N301_03985: involved in, ISS

apical part of cell (cellular component, GO:0045177)
- N301_08718 (Orexin receptor type 2): located in, ISS (part of proventriculus; part of mesentery of jejunum; part of ileal epithelium; part of caecum epithelium; part of nerve fiber)

aryl hydrocarbon receptor complex (cellular component, GO:0034751)
- N301_06023: part of, ISS

axon (cellular component, GO:0030424)
- N301_06757 (Neuronal acetylcholine receptor subunit alpha-7): located in, ISS (part of midbrain; part of diencephalic nucleus; part of neuropil)
- N301_08233 (Neuronal acetylcholine receptor subunit alpha-7): located in, ISS (part of midbrain; part of diencephalic nucleus; part of neuropil)

bicellular tight junction (cellular component, GO:0005923)
- N301_08607: located in, ISS

cell body (cellular component, GO:0044297)
- N301_15211: located in, ISS (part of mesenchymal stem cell)
- N301_10649: located in, ISS (part of mesenchymal stem cell)

cell leading edge (cellular component, GO:0031252)
- N301_08607: located in, ISS
- N301_08515 (Cysteine and glycine-rich protein 1): located in, ISS

cytoplasm (cellular component, GO:0005737)
- N301_05898: located in, ISS (part of pigmented layer of retina; part of outer plexiform layer of retina; part of retinal ganglion cell; part of camera-type eye photoreceptor cell)
- N301_06757: located in, ISS (part of midbrain; part of diencephalic nucleus; part of neuropil)
- N301_15211: located in, ISS (part of mesenchymal stem cell)
- N301_08589 (Eukaryotic translation initiation factor 2 subunit 1): located in, ISS
- N301_08233: located in, ISS (part of midbrain; part of diencephalic nucleus; part of neuropil)
- N301_03985: located in, ISS (part of adrenal medulla)
- N301_10649: located in, ISS (part of mesenchymal stem cell)
- N301_16606 (Aquaporin-5): located in, ISS (part of crypt of Lieberkuhn of jejunum)
- N301_05453: located in, ISS
- N301_08515: located in, ISS
- N301_10087: located in, ISS
- N301_09227: located in, ISS

cytoskeleton (cellular component, GO:0005856)
- N301_15340 (Actin, cytoplasmic 1): located in, ISS

dendrite (cellular component, GO:0030425)
- N301_06757: located in, ISS (part of midbrain; part of diencephalic nucleus; part of neuropil)
- N301_08233: located in, ISS (part of midbrain; part of diencephalic nucleus; part of neuropil)

dense body (cellular component, GO:0097433)
- N301_08607: located in, ISS
- N301_15340: located in, ISS

extracellular region (cellular component, GO:0005576)
- N301_10124: located in, ISS
- N301_02395: located in, ISS

filopodium (cellular component, GO:0030175)
- N301_15211: located in, ISS (part of mesenchymal stem cell)
- N301_10649: located in, ISS (part of mesenchymal stem cell)

focal adhesion (cellular component, GO:0005925)
- N301_08607: located in, ISS
- N301_08515: located in, ISS
- N301_16430: located in, ISS
- N301_15340: located in, ISS

inner dense plaque of desmosome (cellular component, GO:0090637)
- N301_08607: located in, ISS

lamellipodium (cellular component, GO:0030027)
- N301_08607: located in, ISS
- N301_15211: located in, ISS (part of mesenchymal stem cell)
- N301_10649: located in, ISS (part of mesenchymal stem cell)

lateral plasma membrane (cellular component, GO:0016328)
- N301_08607: located in, ISS

membrane (cellular component, GO:0016020)
- N301_10324: located in, ISS
- N301_05355: located in, ISS (part of pinealocyte; part of pineal body)

nucleus (cellular component, GO:0005634)
- N301_14692 (Actin-related protein 6): located in, ISS
- N301_08614 (Prospero domain-containing protein): located in, ISS
- N301_08005: located in, ISS
- N301_05453: located in, ISS
- N301_00572: located in, ISS
- N301_09227: located in, ISS
- N301_11731: located in, ISS (part of left ovary; part of germinal epithelium of ovary; part of primordial ovarian follicle; part of granulosa cell layer; part of right ovary)

outer dense plaque of desmosome (cellular component, GO:0090636)
- N301_08607: located in, ISS

perikaryon (cellular component, GO:0043204)
- N301_06757: located in, ISS (part of midbrain; part of diencephalic nucleus; part of neuropil)
- N301_08233: located in, ISS (part of midbrain; part of diencephalic nucleus; part of neuropil)

perinuclear region of cytoplasm (cellular component, GO:0048471)
- N301_10124: located in, ISS
- N301_10087: located in, ISS
- N301_08718: located in, ISS (part of proventriculus; part of mesentery of jejunum; part of ileal epithelium; part of caecum epithelium; part of nerve fiber)

plasma membrane (cellular component, GO:0005886)
- N301_12089: located in, ISS
- N301_15340: located in, ISS

sarcolemma (cellular component, GO:0042383)
- N301_08607: located in, ISS

secretory granule (cellular component, GO:0030141)
- N301_10124: located in, ISS

smooth muscle dense body (cellular component, GO:0030486)
- N301_08607: located in, ISS

stress fiber (cellular component, GO:0001725)
- N301_08607: located in, ISS
- N301_08515: located in, ISS
- N301_16430: located in, ISS

terminal web (cellular component, GO:1990357)
- N301_08607: located in, ISS

transcription regulator complex (cellular component, GO:0005667)
- N301_06023: part of, ISS
- N301_00572: part of, ISS
- N301_04538: part of, ISS

zonula adherens (cellular component, GO:0005915)
- N301_08607: located in, ISS
